Phenotype: utilization of carbon source: absent (galactose)
Species: Candida albicans SC5314
Database: Candida Genome Database phenotype annotations
Parent terms: is a utilization of carbon source: absent

Genes whose perturbation gives this phenotype (3):
- GAL1 (galactokinase): null, homozygous diploid, classical genetics PMID:27614020
- GAL10 (bifunctional UDP-glucose 4-epimerase/aldose 1-epimerase): null, homozygous diploid, classical genetics PMID:27614020; null, homozygous diploid, classical genetics PMID:17178245
- GAL7 (UDP-glucose:hexose-1-phosphate uridylyltransferase): null, homozygous diploid, classical genetics PMID:27614020
